Organism: Homo sapiens
Source: GenCC gene-disease validity submissions

Genes (1):
- HCCS (holocytochrome c synthase): strong (x-linked, Labcorp Genetics (formerly Invitae)) PMID:16059943 PMID:17033964; moderate (x-linked, G2P) PMID:17033964 PMID:17893649; strong (x-linked, PanelApp Australia) PMID:17033964 PMID:24735900

Disease: linear skin defects with multiple congenital anomalies 1
Identifier: MONDO:0024552
